# Myoma

Organism: Homo sapiens
Source: Enrichr library Jensen DISEASES
Set type: genes associated with a disease
Resource: http://diseases.jensenlab.org/

Genes (11):
CHRAC1 HPSE2 OXT DNAJB7 GNRH1 IVL MEA1 PGR CD3E BOD1 PPIP5K2
